PCF11-AS1
Homo sapiens, Enrichr library lncHUB lncRNA Co-Expression

Set type: genes whose expression correlates most with the named gene across public RNA-seq samples
Resource: https://amp.pharm.mssm.edu/lnchub/

Genes (100):
AGAP4, AGAP6, ANKS3, BRICD5, C19orf18, C2orf92, C3orf62, CATSPER2, CCDC175, CCDC73, CCNL2, CDK3, CDK5RAP3, CENATAC, CHKB, CHKB-CPT1B, CLK1, CWC15, DALRD3, DMAP1, DUSP28, EDF1, EME2, ERMARD, FAM193B,
FAM228B, FKBP2, FRA10AC1, GADD45GIP1, GNRH1, GOLGA6L4, HEXD, IL18BP, IMMP1L, ING5, LUC7L, LUC7L3, MAP3K12, METTL26, MITD1, MRPS21, MSANTD2, MTERF2, NDUFA3, NDUFB1, NEIL1, NPIPA2, NPIPA3, NPIPA5, NPIPA7,
NPIPA8, NPIPA9, NPIPB11, NPIPB12, NPIPB7, ORMDL1, PABPN1, PAXX, PCF11, PDE6C, PET100, PHKG2, PHYKPL, PILRB, PJVK, PNKP, PPP1R35, PRKRIP1, PRPF39, RNASEH2C, RPAIN, RPL14, RPL34, RSRP1, RWDD3,
SAPCD1, SDR39U1, SETD6, SNRNP35, TAF1D, THOC1, THTPA, TIA1, TRA2A, TRIM52, TRIR, TRPT1, TTC32, UPF3A, USP50, WASHC1, YPEL1, YPEL3, ZNF337, ZNF529, ZNF692, ZNF789, ZNF83, ZNF891, ZRSR2
